Organism: Homo sapiens
Source: Harmonizome dataset GeneRIF Biological Term Annotations
Set type: biological term
Association: gene-biological term associations from literature-supported statements describing functions of genes
Measurement: association by literature curation

Genes (26):
- ADIPOQ (adiponectin, C1Q and collagen domain containing)
- ADRA1A (adrenoceptor alpha 1A)
- APOA1 (apolipoprotein A1)
- APOB (apolipoprotein B)
- APOE (apolipoprotein E)
- BDNF (brain derived neurotrophic factor)
- CCL5 (C-C motif chemokine ligand 5)
- CXCL8 (C-X-C motif chemokine ligand 8)
- CYBA (cytochrome b-245 alpha chain)
- FGF23 (fibroblast growth factor 23)
- FTO (FTO alpha-ketoglutarate dependent dioxygenase)
- HBB (hemoglobin subunit beta)
- HSD11B1 (hydroxysteroid 11-beta dehydrogenase 1)
- IFNG (interferon gamma)
- LCT (lactase)
- MTHFR (methylenetetrahydrofolate reductase)
- MUC5AC (mucin 5AC, oligomeric mucus/gel-forming)
- NPPA (natriuretic peptide A)
- NPSR1 (neuropeptide S receptor 1)
- PTAFR (platelet activating factor receptor)
- SCNN1B (sodium channel epithelial 1 subunit beta)
- SLC6A3 (solute carrier family 6 member 3)
- SLC6A4 (solute carrier family 6 member 4)
- TF (transferrin)
- TSLP (thymic stromal lymphopoietin)
- VEGFA (vascular endothelial growth factor A)

Gene set: urban
